# endoplasmic reticulum membrane organization

Organism: Aspergillus nidulans FGSC A4
Source: Gene Ontology annotations
Aspect: biological process
Evidence codes: IBA biological aspect of ancestor

A process that is carried out at the cellular level which results in the assembly, arrangement of constituent parts, or disassembly of an endoplasmic reticulum membrane.

Genes annotated directly (2):
- ANIA_04406 (putative integral ER membrane protein Scs2): involved in, IBA
- ANIA_09149 (putative membrane bound C2 domain protein (vp115)): involved in, IBA

Further genes annotated to more specific terms (2):
ANIA_06689, sey1

Identifier: GO:0090158
Synonyms: endoplasmic reticulum membrane organisation
Parent terms: is a membrane organization; part of endoplasmic reticulum organization
Child terms with annotated genes: endoplasmic reticulum membrane fusion (1); endoplasmic reticulum tubular network membrane organization (1)
